Organism: Homo sapiens
Source: miEAA, miRWalk GO mature

microRNAs (33):
hsa-miR-10a-5p hsa-miR-16-5p hsa-miR-100-5p hsa-let-7a-5p hsa-miR-378a-3p hsa-miR-101-3p hsa-miR-484 hsa-miR-26b-5p hsa-miR-122-5p hsa-miR-181a-5p hsa-miR-148b-3p hsa-miR-137-3p hsa-miR-196a-5p hsa-let-7b-5p hsa-miR-320a-3p hsa-miR-138-5p hsa-miR-652-3p hsa-miR-17-5p hsa-miR-744-5p hsa-let-7c-5p hsa-miR-200c-3p hsa-miR-1-3p hsa-miR-132-3p hsa-miR-3934-5p hsa-miR-335-5p
hsa-miR-99a-5p hsa-miR-148a-3p hsa-miR-128-3p hsa-miR-296-3p hsa-miR-143-3p hsa-miR-1908-5p hsa-miR-504-5p hsa-miR-124-3p

microRNA set: GO0051968 positive regulation of synaptic transmission glutamatergic
